Set: PMC3573965-1471-2407-12-422-S1.pdf-53-POU3F3 POU3F3
Species: Homo sapiens
Database: Enrichr library Rummagene transcription factors
Study: PMC3573965
Set type: gene sets mined from supplementary tables of open-access papers
Resource: https://rummagene.com/

Genes (45):
ZNF2, CADM2, IFNA10, DPH3, MIF, PRRX2, IFNA4, QTGAL, HMGXB4, IFNA5, HPCAL1, IFNA1, IFNA6, TAFA2, AHCTF1, LRPPRC, IFNA17, PRDX6, PCDH18, SMARCB1, IFNA7, ATP11B, IFNA21, LRBA, SH3GL3,
RASGRF2, IFNA16, AGBL1, IFNA8, PHACTR1, PRMT7, MMP11, IFNA13, SLITRK2, TEX14, IFNA2, SOX6, DPH3P1, DPH6, IFNA14, CTRB2, IL6, PDE4D, CTRB1, CDH4
